# Abnormal Thyroid Hormone Metabolism 3

Organism: Homo sapiens
Source: Rat Genome Database disease ontology annotations
Evidence codes: IAGP association of genotype and phenotype

A disease characterized by euthyroid hyperthyroxinemia, with elevated free T4 and reverse T3 levels, and normal TSH and free T3 levels. Caused by homozygous mutation in the TRU-TCA1-1 gene on chromosome 19q13.

Genes annotated directly (1):
- TRU-TCA1-1 (tRNA-SeC (anticodon TCA) 1-1): IAGP from ClinVar; IAGP from OMIM

Identifier: DOID:9007441
Synonyms: THMA3
Parent terms: is a thyroid gland disease
